combined oxidative phosphorylation deficiency 32
Rattus norvegicus, Rat Genome Database disease ontology annotations

A combined oxidative phosphorylation deficiency characterized by onset in infancy of delayed psychomotor development and developmental regression that has material basis in homozygous or compound heterozygous mutation in the MRPS34 gene on chromosome 16p13.3.

Identifier: DOID:0111492
Synonyms: COXPD32; MRPS34-RELATED CONDITION
Parent terms: is a autosomal recessive disease; is a combined oxidative phosphorylation deficiency
Evidence codes: ISO sequence orthology

Genes annotated directly (1):
- Mrps34 (mitochondrial ribosomal protein S34): ISO from OMIM; ISO from ClinVar PMID:25741868
